Organism: Homo sapiens
Source: miEAA, GO Annotations indirect mature

microRNAs (10):
- hsa-miR-1206
- hsa-miR-203a-5p
- hsa-miR-2110
- hsa-miR-4271
- hsa-miR-4668-5p
- hsa-miR-4725-3p
- hsa-miR-6124
- hsa-miR-6780b-5p
- hsa-miR-759
- hsa-miR-876-3p

microRNA set: negative regulation of protein deubiquitination (GO:0090086)
